Organism: Homo sapiens
Source: Probes & Drugs

Targets (18):
- KMT2A (lysine methyltransferase 2A): biochemical pActivity 4.4
- HTR2B (5-hydroxytryptamine receptor 2B): biochemical pActivity 6.07
- MEN1 (menin 1): biochemical pActivity 4.4
- MTNR1B (melatonin receptor 1B): biochemical pActivity 8.83
- NFO: biochemical pActivity 5.35
- CYP2C9 (cytochrome P450 family 2 subfamily C member 9): biochemical pActivity 5.0
- NFKB1 (nuclear factor kappa B subunit 1): biochemical pActivity 5.5
- LMNA (lamin A/C): biochemical pActivity 9.0
- CYP2D6 (cytochrome P450 family 2 subfamily D member 6 (gene/pseudogene)): biochemical pActivity 4.4
- MTNR1A (melatonin receptor 1A): biochemical pActivity 8.83
- CYP2C19 (cytochrome P450 family 2 subfamily C member 19): biochemical pActivity 5.3
- SLC6A4 (solute carrier family 6 member 4): biochemical pActivity 5.36
- CYP3A4 (cytochrome P450 family 3 subfamily A member 4): biochemical pActivity 4.8
- THPO (thrombopoietin): biochemical pActivity 4.6
- CYP1A2 (cytochrome P450 family 1 subfamily A member 2): biochemical pActivity 6.9
- CHRM1 (cholinergic receptor muscarinic 1): biochemical pActivity 6.8
- HIF1A (hypoxia inducible factor 1 subunit alpha): biochemical pActivity 4.9
- MAPK1 (mitogen-activated protein kinase 1): biochemical pActivity 4.4

Compound: Melatonin,6-Cl
